Organism: Homo sapiens
Source: DisGeNET, all sources
Class: Finding

Score 0.1 to 0.3 (16):
- CALR (calreticulin)
- RUNX1 (RUNX family transcription factor 1)
- EPHB2 (EPH receptor B2)
- FLI1 (Fli-1 proto-oncogene, ETS transcription factor)
- ITGA2B (integrin subunit alpha 2b)
- ITGB3 (integrin subunit beta 3)
- KCNJ1 (potassium inwardly rectifying channel subfamily J member 1)
- PLA2G4A (phospholipase A2 group IVA)
- THPO (thrombopoietin)
- VWF (von Willebrand factor)
- SH2B3 (SH2B adaptor protein 3)
- RASGRP2 (RAS guanyl releasing protein 2)
- ABCG5 (ATP binding cassette subfamily G member 5)
- ABCG8 (ATP binding cassette subfamily G member 8)
- DTNBP1 (dystrobrevin binding protein 1)
- BLOC1S3 (biogenesis of lysosomal organelles complex 1 subunit 3)

Disease: Impaired platelet aggregation
UMLS: C1855853
